Organism: Caenorhabditis elegans
Source: Alliance of Genome Resources disease annotations
Evidence codes: IEA electronic annotation

Associated genes (4):
- cki-2 (Cyclin-dependent kinase inhibitor domain-containing protein): marker via orthology, IEA based on CDKN1A (Hsa)
- fshr-1 (G-protein coupled receptors family 1 profile domain-containing protein): marker via orthology, IEA based on LHCGR (Hsa)
- sgk-1 (Serine/threonine-protein kinase sgk-1): marker via orthology, IEA based on SGK1 (Hsa)
- xpc-1 (XPC (Xeroderma Pigmentosum group C) DNA repair gene homolog): implicated via orthology, IEA based on XPC (Hsa)

Further genes annotated to more specific terms (1):
- pole-1 (DNA polymerase epsilon catalytic subunit)

Disease: serous cystadenocarcinoma
A cystadenocarcinoma that derives from epithelial cells originating in glandular tissue forming serous lesions.
Identifier: DOID:3114
Synonyms: serous adenocarcinoma; serous carcinoma; serous cystadenocarcinomas; serous papillary cystadenocarcinoma ovary
Parent terms: is a cystadenocarcinoma
Child terms with annotated genes: endometrial serous adenocarcinoma (1)
